Organism: Homo sapiens
Source: Harmonizome dataset DISEASES Text-mining Gene-Disease Association Evidence Scores 2025
Set type: disease
Association: gene-disease associations from automated text-mining of biomedical literature
Measurement: association by text-mining

Genes (114):
MFRP, PRSS56, TMEM98, MYRF, BEST1, C1QTNF5, VSX2, LRIT2, FAM111A, ZNF286A, PAX6, ADAMTS19, LRIT1, ZNF287, KERA, MYOC, DUSP15, PCMTD1, CRB1, FRZB, ROM1, RPE65, CCNDBP1, PRPH2, LTBP2,
WDR36, ST18, RHO, RPGR, CYP1B1, CUBN, RPGRIP1, NR2E3, PLEKHA7, C10orf53, FRAT2, RDH5, ZC3H11B, ABCA4, ERMN, SIX6, MPP4, TBCE, TULP1, ZP1, CMSS1, ZNF408, LTBP3, CRB2, LRRC70,
OTX2, GDF6, UPK3B, PRPF31, TDRD7, FOXE3, EPYC, SMPD4, ZFYVE9, LCA5, ZMAT4, LOXL1, CDHR1, RDX, RLBP1, CTDP1, GUCY2D, FBN3, EFEMP1, VRK2, COL11A1, RP1L1, ABCC5, ASB10, SLC38A8,
FOXC1, LMX1B, ZNRF3, ZP4, SMOC2, PDE6A, FSCB, IMPG1, BEST4, GPATCH3, PIP5KL1, CFAP299, GPR143, GNAT2, MS4A7, MITF, OPTN, CRX, ELOVL4, PAX2, CEP290, AIPL1, TYR, RSPO1, PITX2,
ADAR, IL20RB, FSCN2, CALCRL, IFT140, MTHFR, RABEPK, TMEM9B, RDH11, CNGB3, FRMD7, GDF3, DRC5, EFEMP2

Gene set: Nanophthalmos
